Phenotype: mislocalized actin cortical patches during vegetative growth
Species: Schizosaccharomyces pombe
Database: PomBase single-locus phenotype annotations
Description: A physical cellular phenotype observed in the vegetative growth phase of the life cycle in which a cell has actin cortical patches in one or more abnormal locations.
Identifier: FYPO:0003988
Synonyms: abnormal actin cortical patch location during vegetative growth; abnormal actin cortical patch position during vegetative growth; mislocalised actin cortical patches during vegetative growth; mislocalized actin patches during vegetative growth; mislocalized F-actin patches during vegetative growth
Parent terms: is a cellular physical quality phenotype during vegetative growth; is a mislocalized actin cortical patches
Child terms with annotated genes: monopolar actin cortical patch localization during vegetative growth (19); dispersed actin cortical patch localization during vegetative growth (51); aggregated actin cortical patches during vegetative growth (3); polarized actin cortical patch localization during vegetative growth (1)

Genes whose perturbation gives this phenotype (2):
- cdc10 (DNA-binding transcription factor, MBF transcription factor complex subunit Cdc10): cdc10-129 (amino_acid_mutation, Not assayed or wild type, microscopy) PMID:9679144
- fim1 (fimbrin): fim1delta (deletion, microscopy) PMID:11294907

Further genes annotated to more specific terms (65):
bpl1 gmf1 pmr1 bot1 nup120 arf6 mob2 wsp1 cdc12 vma9 shk1 syt22 adf1 end4 pps1 arp2 tea1 cka1 wdr55 asp1 tef102 pmo25 pab1 tip41 bgs4
acp1 plo1 rga1 rgf1 btn1 rho1 myo52 orb6 tbf1 myo1 rng2 pom1 sec3 clc1 smn1 pkd2 cwg2 ssp1 arc1 spo20 ucp3 cdc15 sts5 cdc3 gef1
for3 nak1 acp2 tea4 cdc8 wat1 rho2 mor2 paa1 tor1 cdc42 bgs1 kin1 arp3 eng2
